Gene list: hsa-miR-564
Species: Homo sapiens
Database: Enrichr library TargetScan microRNA 2017
Set type: predicted targets of a microRNA
Resource: http://www.targetscan.org/

Genes (1188):
AAK1, AARS2, ABCD1, ABL1, ABLIM1, ACADSB, ACAP3, ACHE, ACKR2, ACOX1, ACTN1, ACVR1B, ACVR2B, ADAMTS4, ADAT3, ADCY5, ADGRF4, ADGRG3, ADM2, ADRA1A, AEN, AFF1, AFF2, AFF3, AGAP1,
AGPAT3, AHCYL2, AIFM2, AIPL1, AK3, AKT1, AKT2, ALG1, ALX4, ANAPC2, ANGPT2, ANKIB1, ANKMY2, ANKRD12, ANKRD36B, ANKS1B, ANO6, ANO9, AP2S1, AP3S2, AP5Z1, APAF1, APOBEC3F, APOE, APOOL,
APPL1, AQP6, ARFRP1, ARHGAP18, ARHGAP35, ARHGDIA, ARHGEF2, ARHGEF26, ARHGEF4, ARID5B, ARPIN-AP3S2, ATAD3C, ATCAY, ATF7, ATG12, ATN1, ATP1A2, ATP2A2, ATP5MF-PTCD1, ATP6V0A2, ATP6V0B, ATP6V0C, ATP6V0E2, ATP9A, ATPAF1,
ATXN3, B3GNT6, B3GNT7, B4GALT1, BAIAP2, BAIAP2L2, BAIAP3, BBIP1, BBS1, BCAP29, BCAR1, BCAS4, BCL10, BCL11B, BCL2L11, BEND4, BEST3, BEST4, BLK, BLOC1S2, BLOC1S6, BMP1, BMP8A, BORCS6, BPNT1,
BRF1, BRSK1, BRSK2, BRWD1, BRWD3, BSN, C10orf71, C11orf96, C16orf90, C19orf44, C19orf53, C1orf116, C1orf159, C1QL1, C1QL4, C1QTNF6, C20orf203, C22orf39, C2CD4A, C3orf18, C3orf70, C9orf85, CA5B, CABP1, CABP4,
CACNG4, CACUL1, CALM3, CAMK1D, CAMK2B, CAMK2G, CAMK2N2, CAMSAP1, CAPN11, CAPN6, CAPNS1, CARD10, CARD14, CARD8, CASP10, CASP2, CATSPERZ, CAVIN2, CBFA2T2, CBFA2T3, CBX2, CBX5, CBX6, CBX7, CCBE1,
CCDC92, CCN5, CCND1, CCNF, CCPG1, CCR6, CD164, CD7, CD93, CDH11, CDIP1, CDK16, CDON, CDS2, CEBPG, CECR2, CELF2, CENPB, CENPO, CENPV, CEP104, CEP85, CERK, CFAP410, CFAP44,
CFAP92, CHD5, CHM, CHRNA4, CHRNB4, CHRNG, CIAO1, CIPC, CLDN19, CLEC11A, CLIP2, CLN8, CLRN1, CLSTN1, CMIP, CNBP, CNEP1R1, CNN2, CNNM3, CNTNAP2, COL4A2, COL4A3, COL4A4, COLGALT1, COMMD9,
CORO2A, COX19, CPNE5, CPOX, CPTP, CREB5, CRKL, CRTC1, CRX, CSNK1D, CSNK1G1, CSNK1G2, CTSB, CTSV, CTXN1, CUL1, CUX2, CXCR5, CYB561D1, CYB5R3, CYP20A1, CYP26B1, CYP2B6, CYP46A1, DAGLA,
DBN1, DCAF10, DCAF16, DCAF7, DCANP1, DDA1, DDHD1, DDTL, DDX11, DDX31, DDX39A, DENND11, DENND5A, DESI1, DEXI, DGAT1, DHX37, DLGAP1, DLGAP2, DLGAP3, DNAAF9, DNAJB12, DNAJC24, DNAJC30, DNAJC5,
DNAL1, DNM1L, DNMT3A, DOK7, DPF1, DTD2, DTWD2, DZIP1, E2F1, E2F3, ECE2, EDA, EDA2R, EDEM1, EEA1, EEF2, EEF2K, EEIG1, EEPD1, EFHD1, EHD2, EHD3, EIF2A, ELAPOR1, ELK4,
ELOA, ELOF1, ELOVL2, EMILIN2, EMP2, ENAH, EPB41L3, EPCIP, EPHA10, EPS8L2, ERCC6, ERCC6L2, ERI1, ERI3, ERVV-1, ESCO2, ESYT2, ETV5, EXD1, EXOC3-AS1, EXOC7, EXPH5, EYA1, F11R, FAAP100,
FAAP20, FAAP24, FAM163A, FAM169BP, FAM180A, FAM216A, FAM217B, FAM53A, FAM53B, FAM78A, FAM90A1, FAM90A7, FANCC, FASN, FAT3, FBXL18, FBXO31, FBXO45, FBXO9, FBXW2, FCF1, FCSK, FECH, FEM1A, FEZF1,
FFAR4, FGF11, FGF2, FGFR4, FLAD1, FLNA, FLT1, FLYWCH1, FMNL3, FNBP1, FOXD4, FOXD4L1, FOXD4L3, FOXD4L6, FOXI2, FOXK1, FOXO1, FOXO3, FRAT2, FTO, FURIN, FUT2, FUT4, FXN, FXYD2,
FXYD5, FXYD6-FXYD2, FYCO1, FZD1, FZD3, FZR1, G6PD, GABRA3, GAL3ST4, GALK2, GALNT10, GALNT13, GALNT16, GALNT4, GAMT, GATA5, GATAD1, GATAD2A, GATD1, GBGT1, GCGR, GDAP2, GFPT1, GGCX, GHR,
GID4, GIGYF1, GIMAP1, GINS4, GIPR, GMDS, GNA12, GNAI2, GNAL, GNAQ, GNB4, GNG7, GNS, GOLGA6A, GOLGA6B, GOLGA6C, GOLGA6D, GOLGA6L1, GOLGA6L6, GOLPH3L, GPKOW, GPR107, GPR155, GPR55, GPR82,
GPR85, GPRIN1, GPRIN2, GRAMD4, GRB2, GREB1, GREM2, GRHPR, GRIA1, GRIK3, GRINA, GRK2, GSDMA, GSK3B, GTF2H1, GTF2H5, GUCY1B1, GYS1, HAPSTR1, HARS2, HAUS2, HCAR1, HDAC4, HDLBP, HECA,
HEMK2, HES2, HIF3A, HINT3, HIP1R, HLCS, HMBOX1, HNF1A, HNF4A, HOMEZ, HOXB5, HPS1, HRH3, HS1BP3, HS3ST3A1, HS6ST1, HSBP1L1, HSD17B13, HSDL1, HSPB7, HTR3A, HYKK, IBA57, ICAM4, ICE2,
ICMT, IDS, IGDCC4, IGF2, IGFBP4, IL10RA, IL17RA, IL2RB, IL4R, IL6R, INF2, ING5, INO80D, INO80E, INPP5E, INPP5F, IRAK4, IRF4, IRGQ, ISLR2, ISY1, ITGB8, ITPKB, ITPR3, JMJD4,
JPH2, KANK4, KCNJ11, KCNJ2, KCNN3, KCTD2, KDM2A, KHSRP, KIAA0319L, KIF1C, KIF21B, KLB, KLF8, KLHL24, KLHL25, KMT5A, KNG1, KPNA1, KREMEN1, KRT5, KRT83, KSR2, KY, LARP1, LARS1,
LAS1L, LATS2, LCN10, LDAF1, LENG8, LEP, LFNG, LGALS8, LGALS9B, LGALS9C, LGALSL, LIN54, LINC01587, LINC03040, LIPG, LIPH, LMF2, LMNA, LMNB2, LMX1B, LONRF2, LPAR5, LPCAT1, LPCAT3, LPP,
LRFN1, LRG1, LRPAP1, LRRC10B, LRRC19, LRRC27, LRRFIP1, LSM11, LSM12, LUZP2, LYN, LYPD3, LYRM2, LZTR1, LZTS1, MAFG, MAFK, MAGIX, MALL, MAN2B2, MAP3K3, MAP7D3, MAPK8IP2, MAPKAP1, MAPKAPK2,
MAPKBP1, MAPRE3, MARCHF10, MARCHF6, MASP1, MATCAP2, MAVS, MBD1, MBD3, MBNL3, MBP, MC1R, MCAM, MCOLN2, MCTS1, MDM4, MEAK7, MED20, MED22, MEF2D, MEFV, MELTF, MEX3A, MFSD11, MGA,
MGAT4A, MGAT5B, MIB1, MICB, MID1IP1, MIEF1, MIGA1, MILR1, MLLT3, MMAB, MMP2, MMP24, MN1, MOB4, MOG, MPP7, MPPED2, MR1, MREG, MRGBP, MRI1, MRPL43, MRPL57, MRPS27, MSI1,
MTA1, MTDH, MTFMT, MTG2, MTMR12, MTRNR2L4, MTX1, MTX3, MVB12B, MXD3, MXD4, MYBPC3, MYL6, MYO19, MYO1E, MYO9B, MYSM1, N4BP3, NAA40, NAALADL1, NACC2, NAGPA, NAT14, NAT16, NATD1,
NAV2, NCF1, NCKAP5L, NCMAP, NCOA7, NDEL1, NDOR1, NDUFAF7, NEK2, NEK3, NEK6, NEU4, NEURL1B, NF2, NFIB, NFRKB, NIBAN2, NIP7, NKAIN4, NKIRAS2, NLGN2, NME3, NME6, NMNAT1, NMT1,
NMT2, NOM1, NONO, NOTCH1, NPAS4, NPTX1, NPTXR, NR2C1, NR2E1, NRAS, NRGN, NRIP2, NSD3, NSL1, NT5DC3, NTN1, NTSR1, NUFIP2, NUGGC, NUP43, NXN, NYX, OGFOD3, OLFML2A, OPA3,
OPRL1, OPRM1, OR51E2, ORAI2, ORC5, OSBP2, OSGEP, OSR2, OTUD5, OVOL1, P2RX1, P2RX7, P2RY8, P3H2, P3H4, PAFAH1B2, PALM, PAPOLG, PAQR4, PAQR8, PARVA, PATJ, PCBD2, PCDHA1, PCDHA10,
PCDHA11, PCDHA12, PCDHA13, PCDHA2, PCDHA3, PCDHA4, PCDHA5, PCDHA6, PCDHA7, PCDHA8, PCDHA9, PCDHAC1, PCDHAC2, PCDHB6, PCSK9, PCTP, PDE4C, PDE5A, PDE7A, PDK3, PDLIM2, PDP2, PDXK, PDXP, PELI3,
PER2, PGCKA1, PHACTR2, PHACTR4, PHAX, PHC2, PHLDB1, PICALM, PIK3R2, PIP5KL1, PKIG, PKLR, PLA2G3, PLCXD1, PLEKHA5, PLEKHH2, PLIN4, PLXNA1, PLXNA2, PLXNA3, PLXNA4, PLXND1, PMPCA, PNMA8B, PNP,
POC1B-GALNT4, POFUT2, POGLUT1, POLE, POLE3, POLH, POLM, POLR2D, POLR3A, PPFIA3, PPID, PPIL2, PPM1A, PPM1D, PPM1F, PPP1R3D, PPP2R2C, PPP2R3B, PPP2R5D, PPP6C, PPP6R1, PRCD, PRDM16, PRICKLE2, PRKAR1B,
PRKCA, PRKCG, PRKCQ, PRKX, PRMT5, PRMT8, PRPF38A, PRR23A, PRR27, PRRG2, PRSS50, PRUNE2, PSMB2, PSMD13, PTBP3, PTCD1, PTCH1, PTPN14, PTPRCAP, PTPRU, PVR, PYCR3, PYDC1, QSOX2, RAB11A,
RAB11FIP1, RAB15, RAB1B, RAB21, RAB2B, RAB34, RAB35, RAB3B, RALGAPB, RALGPS1, RAPH1, RARA, RASGRP3, RBBP4, RBFOX3, RBM38, RCOR1, RD3, REEP2, REEP6, RELT, RER1, RFLNA, RFT1, RFX1,
RFX2, RGS10, RHCG, RHD, RHO, RHOF, RIMS3, RIN3, RINL, RNF121, RNF157, RNF169, RNF185, RNF216, RNF44, RNPS1, RPL27A, RPL28, RPS19BP1, RPS24, RPTOR, RREB1, RSL1D1, RTF1, RTKN2,
RTL6, RTL8B, RUNX1T1, RXRA, RYK, S1PR2, S1PR4, SARM1, SBF1, SCAI, SCARB2, SCN11A, SCN1B, SCN4A, SCN4B, SCNN1A, SCNN1G, SCUBE2, SDC2, SDE2, SDK2, SEC14L4, SELENOI, SEMA6B, SENP5,
SEPTIN9, SETD1A, SFMBT2, SFTPA1, SGPL1, SGTB, SH2B3, SH3BP2, SH3BP4, SHANK3, SHISA6, SHISA7, SHPK, SHROOM4, SIAH3, SIGLEC14, SIK3, SIM1, SIRT5, SKA1, SKA2, SKI, SKIDA1, SLC12A7, SLC17A7,
SLC18B1, SLC19A4P, SLC1A2, SLC22A23, SLC24A4, SLC25A48, SLC26A1, SLC26A4, SLC26A9, SLC27A1, SLC35D4, SLC35E1, SLC35E2A, SLC35E2B, SLC35F2, SLC38A7, SLC43A2, SLC46A1, SLC48A1, SLC50A1, SLC66A1, SLC6A12, SLC6A14, SLC6A19, SLC6A3,
SLC7A1, SLC8A3, SLCO3A1, SLFN5, SMAD9, SMARCC1, SMC1A, SMIM12, SMOX, SMPD3, SNAPC1, SNTB2, SNX19, SNX8, SOBP, SORT1, SOX11, SOX13, SOX6, SP2, SPATC1, SPCS3, SPIRE2, SPN, SPPL2B,
SPSB4, SPTBN1, SPTLC1, SRF, SRGAP2, SRPK3, SS18, SSR1, ST3GAL1, ST8SIA4, STEEP1, STK17B, STK24, STK4, STMND1, STOML3, STX11, STX7, SUGP1, SUPT16H, SYNGR3, SYNM, SYT11, TAB1, TADA2B,
TAF8, TAFA5, TANGO6, TBC1D13, TBC1D14, TBC1D20, TBC1D24, TBC1D2B, TBCCD1, TBL1X, TCAIM, TCF24, TCF3, TCF7L1, TCF7L2, TCOF1, TEC, TEF, TEKT4P2, TET2, TET3, TFAP4, TFDP2, TGFB1, TGFBR3,
TGIF2, TGM1, TGOLN2, TIGAR, TIMM22, TKFC, TLCD2, TLCD5, TLK2, TLN1, TM4SF20, TMC7, TMCC2, TMED7, TMEM108, TMEM119, TMEM120B, TMEM121, TMEM127, TMEM128, TMEM129, TMEM132E-DT, TMEM138, TMEM151B, TMEM154,
TMEM169, TMEM170B, TMEM184A, TMEM41B, TMEM52B, TMEM61, TMEM63A, TMEM63C, TMSB4Y, TMX1, TNFRSF14, TNFRSF19, TNIP2, TNNI1, TNRC6B, TNRC6C, TOLLIP, TOR1AIP2, TOR1B, TOR4A, TPCN2, TPI1, TPX2, TRABD, TRAF3,
TRAF6, TRAM2, TRAPPC14, TRAPPC2, TRARG1, TRIM13, TRIM62, TRIM67, TRIOBP, TRMT2B, TRPM7, TRPV1, TSNAX, TSPAN14, TSPAN18, TSPAN33, TSPAN9, TTBK1, TTC28, TTC39C, TTYH3, TVP23C, TWIST1, TXLNB, TXNDC16,
TXNDC5, TXNRD1, TYSND1, U2SURP, UBE2D4, UBE2J2, UBE2L3, UBE2Z, UBE3C, UGGT1, ULK2, UNC5A, UQCR11, URB1, USF1, USF3, USH2A, USP2, VAMP1, VAMP3, VANGL2, VAX1, VDR, VHL, VMA21,
VPS26C, VPS33A, VPS36, VPS37B, VPS37D, VSIG1, VSX2, VWA1, WDR20, WDR35, WDR5, WDR5B, WDR7, WDR82, WHAMM, WIPI2, WIZ, WNT3A, WNT5A, WWC2, XIAP, XKR4, XKR5, XPNPEP3, XRCC2,
XRCC3, XXYLT1, YWHAE, ZAR1, ZBTB3, ZBTB47, ZBTB7C, ZBTB8B, ZC3H18, ZC3H6, ZC3H7B, ZC3HAV1, ZDHHC15, ZDHHC20, ZFAND3, ZFP14, ZFP41, ZFR2, ZFX, ZFYVE28, ZHX3, ZIC2, ZIC3, ZIC4, ZMAT3,
ZNF100, ZNF106, ZNF2, ZNF234, ZNF260, ZNF264, ZNF320, ZNF347, ZNF37A, ZNF395, ZNF407, ZNF425, ZNF467, ZNF490, ZNF555, ZNF564, ZNF578, ZNF587, ZNF592, ZNF593, ZNF626, ZNF674, ZNF677, ZNF70, ZNF707,
ZNF714, ZNF721, ZNF737, ZNF746, ZNF764, ZNF777, ZNF780B, ZNF793, ZNF814, ZNRF1, ZPBP2, ZXDC, ZYG11B
